nuclear steroid receptor activity
Xenopus laevis, Gene Ontology annotations

A nuclear receptor activity regulated by steroid binding and modulating the transcription of specific gene sets transcribed by RNA polymerase II.

Identifier: GO:0003707
Parent terms: is a nuclear receptor activity
Child terms with annotated genes: nuclear glucocorticoid receptor activity (2); nuclear estrogen receptor activity (3)
Aspect: molecular function
Evidence codes: IEA electronic annotation

Genes annotated directly: enables, IEA (19):
esr1.L esr1.S esr2.L esrra.L esrra.S esrrg.L esrrg.S esrrgr.L hnf4a.S hnf4b.L hnf4b.S hnf4g.L hnf4g.S pgr.S rxra.L rxra.S rxrb.L rxrb.S rxrg.L

Further genes annotated to more specific terms (2):
- nr3c1.S (nuclear receptor subfamily 3 group C member 1 S homeolog)
- nr3c1.L (nuclear receptor subfamily 3 group C member 1 L homeolog)
